# Meckel syndrome 14

Organism: Mus musculus
Source: Alliance of Genome Resources disease annotations
Evidence codes: IEA electronic annotation

A Meckel syndrome that has material basis in homozygous or compound heterozygous mutation in the TXNDC15 gene on chromosome 5q31.

Associated genes (1):
- Txndc15 (thioredoxin domain containing 15): implicated via orthology, IEA based on TXNDC15 (Hsa)

Identifier: DOID:0070703
Synonyms: MKS14; TXNDC15-RELATED CONDITION
Parent terms: is a autosomal recessive disease; is a Meckel syndrome
